Organism: Homo sapiens
Source: DSigDB
Evidence: ChEMBL activity

Targets (7):
- ALOX15B (arachidonate 15-lipoxygenase type B): Potency 10000.0 nM
- CYP1A2 (cytochrome P450 family 1 subfamily A member 2)
- CYP2C19 (cytochrome P450 family 2 subfamily C member 19)
- CYP2C9 (cytochrome P450 family 2 subfamily C member 9)
- CYP2D6 (cytochrome P450 family 2 subfamily D member 6 (gene/pseudogene))
- CYP3A4 (cytochrome P450 family 3 subfamily A member 4)
- PPARG (peroxisome proliferator activated receptor gamma)

Compound: troglitazone
